PMC5547476 F9
Homo sapiens, Enrichr library PFOCR Pathways 2023

Study: PMC5547476
Set type: genes read from a pathway figure of a published paper
Resource: https://pfocr.wikipathways.org/

Genes (10):
- CDK2 (cyclin dependent kinase 2)
- MYBL2 (MYB proto-oncogene like 2)
- CDK6 (cyclin dependent kinase 6)
- MMP9 (matrix metallopeptidase 9)
- CDH1 (cadherin 1)
- CDH2 (cadherin 2)
- PTEN (phosphatase and tensin homolog)
- FOXM1 (forkhead box M1)
- MMP2 (matrix metallopeptidase 2)
- BAX (BCL2 associated X, apoptosis regulator)
